Gene set: prok2
Species: Homo sapiens
Database: Harmonizome dataset GeneRIF Biological Term Annotations
Description: prokineticin 2. This gene encodes a protein expressed in the suprachiasmatic nucleus (SCN) circadian clock that may function as the output component of the circadian clock. The secreted form of the encoded protein may also serve as a chemoattractant for neuronal precursor cells in the olfactory bulb. Proteins from other vertebrates which are similar to this gene product were isolated based on homology to snake venom and secretions from frog skin, and have been shown to have diverse functions. Mutations in this gene are associated with Kallmann syndrome 4. Multiple transcript variants encoding different isoforms have been found for this gene. [provided by RefSeq, Jul 2008] (NCBI Entrez Gene Database, 60675)
Set type: biological term
Association: gene-biological term associations from literature-supported statements describing functions of genes
Measurement: association by literature curation

Genes (4):
- ANOS1 (anosmin 1)
- PROK2 (prokineticin 2)
- FGFR1 (fibroblast growth factor receptor 1)
- PROKR2 (prokineticin receptor 2)
